Organism: Homo sapiens
Source: miEAA, NPInter mature

microRNAs (6):
hsa-miR-127-5p hsa-miR-1298-5p hsa-miR-135b-5p hsa-miR-382-5p hsa-miR-425-5p hsa-miR-490-3p

microRNA set: WDR76
